microRNA set: GO0071363 cellular response to growth factor stimulus
Species: Homo sapiens
Database: miEAA, miRWalk GO mature

microRNAs (75):
hsa-let-7b-5p, hsa-miR-1-3p, hsa-miR-103a-3p, hsa-miR-107, hsa-miR-10a-5p, hsa-miR-10b-5p, hsa-miR-1226-3p, hsa-miR-124-3p, hsa-miR-125b-5p, hsa-miR-126-3p, hsa-miR-128-3p, hsa-miR-1303, hsa-miR-130a-3p, hsa-miR-133a-3p, hsa-miR-133b, hsa-miR-135b-5p, hsa-miR-137-3p, hsa-miR-141-3p, hsa-miR-143-3p, hsa-miR-145-5p, hsa-miR-155-5p, hsa-miR-16-5p, hsa-miR-181b-5p, hsa-miR-182-5p, hsa-miR-192-5p,
hsa-miR-193b-3p, hsa-miR-199a-3p, hsa-miR-200a-3p, hsa-miR-204-5p, hsa-miR-206, hsa-miR-21-5p, hsa-miR-214-3p, hsa-miR-215-5p, hsa-miR-218-5p, hsa-miR-221-3p, hsa-miR-222-3p, hsa-miR-23b-3p, hsa-miR-24-3p, hsa-miR-25-3p, hsa-miR-26b-5p, hsa-miR-296-3p, hsa-miR-29a-3p, hsa-miR-29b-3p, hsa-miR-29c-3p, hsa-miR-30a-5p, hsa-miR-30b-5p, hsa-miR-30c-5p, hsa-miR-31-5p, hsa-miR-320a-3p, hsa-miR-331-3p,
hsa-miR-335-5p, hsa-miR-340-5p, hsa-miR-34a-5p, hsa-miR-34b-3p, hsa-miR-34b-5p, hsa-miR-34c-5p, hsa-miR-449a, hsa-miR-449b-5p, hsa-miR-484, hsa-miR-532-3p, hsa-miR-562, hsa-miR-598-3p, hsa-miR-615-3p, hsa-miR-633, hsa-miR-744-5p, hsa-miR-766-3p, hsa-miR-877-3p, hsa-miR-877-5p, hsa-miR-9-5p, hsa-miR-92a-3p, hsa-miR-92b-3p, hsa-miR-93-3p, hsa-miR-941, hsa-miR-98-5p, hsa-miR-99b-3p
